Gene list: Butanoate metabolism
Species: Saccharomyces cerevisiae
Database: YeastEnrichr library KEGG 2019
Set type: genes taking part in a curated pathway

Genes (9):
BDH1 BDH2 ERG10 ERG13 GAD1 ILV2 ILV6 UGA1 UGA2
